Organism: Homo sapiens
Source: Human Phenotype Ontology gene annotations

Genes with this phenotype in their diseases (1):
- TTR (transthyretin): ATTRV122I amyloidosis (ORPHA:85451, occasional)

Further genes annotated to more specific terms (151):
ABCD1, ACTG2, AHI1, APC2, ARL13B, ARL3, ARL6, ARMC9, ARVCF, ARX, ASCL1, ATP7A, ATRX, B9D1, B9D2, BBIP1, BBS1, BBS10, BBS12, BBS2, BBS4, BBS5, BBS7, BBS9, BCOR,
BDNF, BRCA1, BRCA2, BRIP1, CBY1, CC2D2A, CCDC28B, CEP104, CEP120, CEP19, CEP290, CEP41, CFAP418, COMT, CPLANE1, CSPP1, DDX3X, DDX59, DHCR7, ECE1, EDN3, EDNRB, ERBB2, ERBB3, ERCC4,
FAAP100, FANCA, FANCB, FANCC, FANCD2, FANCE, FANCF, FANCG, FANCI, FANCL, FANCM, FOXF1, GDNF, GP1BB, HIRA, HYLS1, IFT172, IFT27, IFT74, INPP5E, JMJD1C, KATNIP, KIAA0586, KIAA0753, KIFBP,
KIT, KITLG, KRAS, L1CAM, LBX1, LZTFL1, MAD2L2, MBTPS2, MITF, MKKS, MKS1, MYO1H, NAA10, NPHP1, NRTN, NSD1, OFD1, PALB2, PAX3, PDE6D, PGAP2, PGAP3, PHOX2B, PIBF1, PIGL,
PIGN, PIGO, PIGV, PIGW, PIGY, RAD51, RAD51C, RET, RFWD3, RMRP, RPGRIP1L, RREB1, SALL4, SCAPER, SCLT1, SDCCAG8, SEC24C, SEMA3C, SEMA3D, SETBP1, SF3B4, SH2B1, SLC6A8, SLX4, SMO,
SNAI2, SOX10, SREBF1, SUFU, TBX1, TCF4, TCTN1, TCTN2, TCTN3, TMEM138, TMEM216, TMEM218, TMEM231, TMEM237, TMEM67, TOGARAM1, TRIM32, TTC8, TUBA1A, TYR, UBE2T, UFD1, WDPCP, XRCC2, ZEB2,
ZNF423

Phenotype: Abnormal enteric nervous system morphology
A structural anomaly of nerves of the enteric nervous system.
Identifier: HP:0025028
Synonyms: Abnormality of enteric nervous system morphology
Parent terms: is a Abnormal intestine morphology; is a Abnormal autonomic nervous system morphology
Child terms with annotated genes: Abnormal enteric ganglion morphology (151)
